Cell type: Granulocytes, Thymus
Species: Mus musculus
Database: singleCellBase
Papers: Single-Cell Analysis Reveals Regulatory Gene Expression Dynamics Leading to Lineage Commitment in Early T Cell Development
Tissue: Thymus

Markers, PMID 31629685 (1):
- Elane (elastase, neutrophil expressed)
